histone H3K9 acetyltransferase activity
Homo sapiens, Gene Ontology annotations

Catalysis of the reaction: acetyl-CoA + histone H3 L-lysine (position 9) = CoA + histone H3 N6-acetyl-L-lysine (position 9).

Identifier: GO:0043992
Synonyms: histone acetylase activity (H3-K9 specific); histone acetyltransferase activity (H3-K9 specific); histone H3-K9 acetyltransferase activity; histone lysine N-acetyltransferase activity (H3-K9 specific)
Parent terms: is a histone H3 acetyltransferase activity
Aspect: molecular function
Evidence codes: IDA direct assay; IEA electronic annotation

Genes annotated directly (2):
- KAT2B (lysine acetyltransferase 2B): enables, IDA PMID:21131905; IEA
- KAT2A (lysine acetyltransferase 2A): enables, IDA PMID:21131905; IDA PMID:35995428; IEA
